Organism: Rattus norvegicus
Source: MSigDB C2, Enrichment Map gene sets
Note: members projected from human orthologs

Genes (24):
- Creb1 (cAMP responsive element binding protein 1)
- Prkar1b (protein kinase cAMP-dependent type I regulatory subunit beta)
- Nfatc2 (nuclear factor of activated T-cells 2)
- Prkcb (protein kinase C, beta)
- Prkar2b (protein kinase cAMP-dependent type II regulatory subunit beta)
- Prkca (protein kinase C, alpha)
- Elk1 (ETS transcription factor ELK1)
- Ppp3cb (protein phosphatase 3 catalytic subunit beta)
- Plcg1 (phospholipase C, gamma 1)
- Ppp3ca (protein phosphatase 3 catalytic subunit alpha)
- Nfatc3 (nuclear factor of activated T-cells 3)
- Ppp3cc (protein phosphatase 3 catalytic subunit gamma)
- Hras (HRas proto-oncogene, GTPase)
- Nfatc4 (nuclear factor of activated T-cells 4)
- Prkacb (protein kinase cAMP-activated catalytic subunit beta)
- Jun (Jun proto-oncogene, AP-1 transcription factor subunit)
- Gnaq (G protein subunit alpha q)
- Map2k1 (mitogen activated protein kinase kinase 1)
- Adcy1 (adenylate cyclase 1)
- Fos (Fos proto-oncogene, AP-1 transcription factor subunit)
- Mapk3 (mitogen activated protein kinase 3)
- Prkar2a (protein kinase cAMP-dependent type II regulatory subunit alpha)
- Raf1 (Raf-1 proto-oncogene, serine/threonine kinase)
- Rps6ka3 (ribosomal protein S6 kinase A3)

Pathway: BIOCARTA_GPCR_PATHWAY
